Gene list: Seizures
Species: Homo sapiens
Database: Harmonizome dataset DisGeNET Gene-Phenotype Associations
Description: Seizures are an intermittent abnormality of the central nervous system due to a sudden, excessive, disorderly discharge of cerebral neurons and characterized clinically by some combination of disturbance of sensation, loss of consciousness, impairment of psychic function, or convulsive movements. The term epilepsy is used to describe chronic, recurrent seizures. (Human Phenotype Ontology, HP_0001250)
Link: https://www.disgenet.org/browser/0/1/0/C0036572
Set type: phenotype
Association: gene-phenotype associations curated from genetic association studies
Measurement: genetic association by data aggregation from genome-wide association and other genetic association studies

Genes (2072):
A1CF, AAAS, AARS1, AASS, ABAT, ABCA5, ABCA7, ABCB1, ABCB6, ABCC1, ABCC2, ABCC6, ABCC8, ABCC9, ABCD1, ABCG2, ABO, ACADM, ACADS, ACADSB, ACAT1, ACE, ACHE, ACO2, ACOT7,
ACOX1, ACSM3, ACTA2, ACTB, ACTG1, ACTL6B, ACVR1, ACVRL1, ACY1, ADA2, ADAM10, ADAM22, ADAMTS3, ADAMTSL2, ADAR, ADARB1, ADCY10, ADCYAP1, ADGRG1, ADGRV1, ADK, ADNP, ADO, ADORA1, ADORA2A,
ADPRS, ADRA1B, ADRB1, ADRB2, ADSL, AFF2, AFF3, AFG2A, AFP, AGA, AGER, AGPS, AGRN, AGT, AGTR2, AHI1, AHSA1, AHSG, AIFM1, AIMP1, AIMP2, AIP, AIPL1, AKAP9, AKT1,
AKT2, AKT3, ALAD, ALB, ALDH18A1, ALDH3A2, ALDH4A1, ALDH5A1, ALDH7A1, ALDOB, ALG1, ALG11, ALG13, ALG2, ALG3, ALG6, ALG9, ALKBH8, ALMS1, ALPL, ALX4, AMACR, AMBRA1, AMELX, AMER1,
AMPD2, AMT, ANGPT1, ANGPT2, ANGPTL6, ANK1, ANK2, ANK3, ANKH, ANKLE2, ANKRD11, ANOS1, ANXA1, AOC1, AP1S2, AP2M1, AP3D1, AP4B1, AP4E1, AP4M1, AP4S1, APAF1, APBB1, APC, APC2,
APEX1, APOE, APP, AQP2, AQP4, AQP9, AR, ARCN1, ARF6, ARFGEF2, ARG1, ARHGAP31, ARHGDIA, ARHGEF7, ARHGEF9, ARID1A, ARID1B, ARID2, ARL13B, ARL3, ARL6IP6, ARMC9, ARNT2, ARRB1, ARSA,
ARSD, ARV1, ARVCF, ARX, ASCC1, ASCL1, ASIC2, ASIC3, ASIC4, ASIP, ASL, ASNS, ASPA, ASPM, ASPNAT, ASS1, ASXL1, ASXL3, ATAD1, ATAD3A, ATF3, ATG5, ATIC, ATL1, ATM,
ATN1, ATP1A1, ATP1A2, ATP1A3, ATP2A2, ATP5F1A, ATP5F1D, ATP6AP2, ATP6V0A2, ATP6V1A, ATP6V1B2, ATP6V1E1, ATP7A, ATP8A2, ATR, ATRAID, ATRIP, ATRX, ATXN1, ATXN10, ATXN2, ATXN3, ATXN7, AUH, AUTS2,
AVP, AVPR2, AZGP1, B3GALNT2, B3GLCT, B3GNT1, B9D1, B9D2, BACE1, BAD, BAG3, BAIAP3, BCAP31, BCHE, BCKDHA, BCKDHB, BCKDK, BCL10, BCL11B, BCL2, BCL2A1, BCL9, BCOR, BCR, BCS1L,
BDNF, BECN1, BEST1, BHLHE40, BICD2, BLTP1, BMAL1, BMF, BMI1, BMP2, BMP4, BMPR1A, BOLA3, BORCS5, BPTF, BRAF, BRAP, BRAT1, BRCA2, BRD2, BSCL2, BTD, BTG3, BTK, BUB1,
BUB1B, BUB3, C12orf57, C1QA, C1R, C3, C4A, CA7, CA8, CABIN1, CACNA1A, CACNA1B, CACNA1C, CACNA1E, CACNA1G, CACNA1H, CACNA1I, CAD, CALB1, CALCA, CALM1, CALM2, CAMK2A, CAMK2B, CAMK4,
CAMKMT, CAMTA1, CASK, CASP10, CASP3, CASP9, CASQ2, CASR, CAST, CAT, CAV3, CBLL2, CBLN1, CBS, CC2D2A, CCBE1, CCDC141, CCDC88C, CCK, CCL19, CCL2, CCL23, CCL26, CCM2, CCND1,
CCND2, CCNQ, CCR1, CCR2, CD38, CD40, CD44, CD59, CD9, CD96, CDC27, CDC42, CDH11, CDH23, CDK20, CDK2AP2, CDK5, CDK5R1, CDK5RAP2, CDK8, CDK9, CDKL5, CDKN1B, CDKN2A, CDKN2B,
CDKN2C, CDKN2D, CDON, CDYL, CENPE, CENPT, CEP104, CEP120, CEP290, CEP41, CEP57, CFH, CFHR1, CFHR3, CFL1, CFTR, CHAT, CHD1, CHD2, CHD7, CHD8, CHKB, CHN1, CHP1, CHPT1,
CHRM1, CHRNA1, CHRNA2, CHRNA3, CHRNA4, CHRNA5, CHRNA7, CHRNB2, CHRNB4, CIC, CINP, CISD2, CIZ1, CKAP2L, CLCF1, CLCN3, CLCN4, CLDN16, CLDN5, CLEC7A, CLIC2, CLN3, CLN5, CLN6, CLN8,
CLOCK, CLP1, CLPB, CLU, CNKSR1, CNKSR2, CNNM2, CNPY3, CNR1, CNR2, CNTN2, CNTN4, CNTNAP2, COA8, COASY, COG2, COG5, COG6, COG8, COL11A1, COL13A1, COL18A1, COL25A1, COL3A1, COL4A1,
COL4A2, COL6A3, COLGALT1, COMT, COPS5, COQ2, COQ8A, COQ9, COX10, COX14, COX15, COX20, COX4I1, COX6B1, COX7B, COX8A, COXFA4, CPA1, CPA6, CPAP, CPLANE1, CPLX1, CPOX, CPS1, CPT1A,
CPT2, CRADD, CRAT, CRB1, CRB2, CRBN, CREB1, CREBBP, CRH, CRIPTO, CRK, CRKL, CRLF1, CRLS1, CRP, CRPPA, CRX, CRY1, CSF1R, CSF2, CSNK2A1, CSNK2B, CSPP1, CSTB, CTBP1,
CTC1, CTH, CTLA4, CTNNA2, CTNNB1, CTRC, CTRL, CTSA, CTSB, CTSD, CTSF, CTU2, CUBN, CUL4B, CUX2, CX3CR1, CXCL10, CXCL11, CXCL8, CXCL9, CXCR2, CXCR4, CYB5A, CYB5R3, CYFIP2,
CYLD, CYP11A1, CYP19A1, CYP1A1, CYP27A1, CYP2C19, CYP2D6, CYP2E1, CYP3A4, CYP4F3, D2HGDH, DAG1, DAGLA, DAOA, DAP3, DARS2, DBH, DBI, DBT, DCC, DCDC2, DCX, DDB2, DDOST, DDX3X,
DEAF1, DECR1, DEGS1, DENND5A, DEPDC5, DGCR2, DGKD, DGKE, DGUOK, DHCR24, DHCR7, DHDDS, DHPS, DHX30, DIAPH1, DIMT1, DISP1, DLD, DLG3, DLL1, DLL4, DLX5, DMD, DNAH7, DNAJA1,
DNAJB1, DNAJC19, DNAJC5, DNAJC6, DNALI1, DNASE1, DNASE1L3, DNM1, DNM1L, DNMT3A, DOC2A, DOCK6, DOCK7, DOLK, DPAGT1, DPF2, DPM1, DPM2, DPP4, DPT, DPYD, DPYS, DRD1, DRD2, DRD3,
DRD4, DSTYK, DUOX1, DUOX2, DUSP26, DUSP6, DYNC1H1, DYNC1I2, DYRK1A, EARS2, EBP, ECHS1, ECI1, ECM1, EDN3, EEF1A2, EEF1E1, EFHC1, EFTUD2, EGF, EGR1, EGR4, EHMT1, EIF2AK3, EIF2B1,
EIF2B2, EIF2B3, EIF2B4, EIF2B5, EIF2S3, EIF3F, ELANE, ELFN2, ELMO2, ELOVL4, ELP1, ELP4, EMC1, EMG1, EML1, EMP1, EMX1, ENG, ENO2, EOGT, EP300, EPCAM, EPG5, EPHB2, EPHX1,
EPO, EPRS1, ERAP1, ERCC1, ERCC2, ERCC3, ERCC4, ERCC5, ERCC6, ERCC8, ERG, ERLIN2, ERMARD, ESCO2, ESR1, ETHE1, EWSR1, EXOC6B, EXOSC3, EXOSC9, EXT1, EXT2, EZH2, F2, F2R,
F9, FA2H, FAAH, FADD, FAM111A, FAM149B1, FAM20C, FAN1, FAR1, FARS2, FAS, FASLG, FASTK, FASTKD2, FAT4, FBN1, FBP1, FBXL3, FBXL4, FBXO28, FCGR2A, FCGR2B, FCSK, FDFT1, FEZF1,
FGF12, FGF13, FGF14, FGF17, FGF2, FGF8, FGFR1, FGFR2, FGFR3, FGFRL1, FH, FKRP, FKTN, FLAD1, FLCN, FLG, FLI1, FLII, FLNA, FLRT3, FLVCR1, FLVCR2, FMN2, FMR1, FN1,
FOLR1, FOS, FOXG1, FOXH1, FOXO4, FOXP1, FOXRED1, FPR2, FRG1, FRRS1L, FTO, FUCA1, FUT8, FXYD2, FZD4, G6PC1, G6PD, GABBR1, GABBR2, GABRA1, GABRA2, GABRA4, GABRA5, GABRB1, GABRB2,
GABRB3, GABRD, GABRG2, GAD1, GAD2, GAL, GALC, GALE, GALR1, GALR2, GAMT, GAP43, GAPDH, GAS1, GATA4, GATA6, GBA1, GCDH, GCG, GCH1, GCK, GCLC, GCM2, GCSH, GDF2,
GDF6, GDNF, GEMIN4, GFAP, GFM1, GHR, GHRL, GHSR, GIPC3, GJA1, GJB1, GJB2, GJC2, GK, GLA, GLB1, GLDC, GLI2, GLI3, GLO1, GLP1R, GLRA1, GLRB, GLRX5, GLS,
GLUD1, GLUL, GLYCTK, GM2A, GMPPA, GMPPB, GNAO1, GNAQ, GNAS, GNB1, GNB3, GNB5, GNE, GNG3, GNS, GORASP1, GOSR1, GOSR2, GOT2, GP1BA, GP1BB, GP9, GPAA1, GPC1, GPC3,
GPC4, GPHN, GPR161, GPR37, GPR37L1, GPT, GPX4, GRAP2, GREM1, GRHL3, GRIA1, GRIA2, GRIA4, GRIK1, GRIK2, GRIK4, GRIN1, GRIN2A, GRIN2B, GRIN2C, GRIN2D, GRM1, GRM2, GRM4, GRM5,
GRM7, GRM8, GRN, GSK3B, GSPT2, GSR, GSS, GSTM1, GSTO1, GTF3C3, GTPBP2, GUCY2D, GUF1, GYPC, GYS2, H3-3A, HACE1, HADHA, HADHB, HBA1, HBA2, HBM, HCAR2, HCCS, HCFC1,
HCN1, HCN2, HCN4, HCRT, HCRTR2, HDAC4, HDAC8, HDAC9, HECW2, HEMGN, HEPACAM, HESX1, HEXA, HEXB, HEXIM1, HGF, HGSNAT, HIBCH, HIC1, HIP1, HIRA, HIVEP1, HLA-A, HLA-B, HLA-DPA1,
HLA-DPB1, HLA-DQA1, HLA-DQB1, HLCS, HMBS, HMGB1, HMGCL, HMGCS2, HNF1A, HNF1B, HNF4A, HNRNPH2, HNRNPR, HNRNPU, HOMER1, HP, HPD, HPGDS, HPRT1, HRAS, HS6ST1, HSD17B10, HSD17B4, HSPA1A, HSPA1B,
HSPA4, HSPB1, HSPD1, HTR1A, HTR1B, HTR2A, HTR2C, HTR6, HTRA1, HTRA2, HTT, HUWE1, HYCC1, HYLS1, ICAM1, IDH1, IDH2, IDO1, IDS, IDUA, IFIH1, IFNA1, IFNA13, IFNB1, IFNG,
IFT140, IGBP1, IGFALS, IGHMBP2, IKBKG, IL10, IL12A, IL12B, IL13, IL16, IL17A, IL17F, IL17RA, IL17RC, IL17RD, IL18, IL1A, IL1B, IL1RN, IL23A, IL23R, IL27, IL4, IL6, IMMT,
IMPA1, IMPDH1, INPP5E, INS, INSR, IQCB1, IQSEC2, IRAK1, IREB2, IRF2BPL, IRF3, IRX3, ISCA1, ISYNA1, ITGB6, IVD, JAG1, JAK2, JAM3, JMJD1C, JMJD6, JRK, KANSL1, KARS1, KAT14,
KAT6A, KAT6B, KAT8, KATNB1, KATNIP, KCNA1, KCNA2, KCNAB2, KCNB1, KCNC1, KCNC3, KCND2, KCNE1, KCNE2, KCNH1, KCNH2, KCNH7, KCNJ1, KCNJ10, KCNJ11, KCNJ13, KCNJ5, KCNJ6, KCNK2, KCNK4,
KCNMA1, KCNMB4, KCNQ1, KCNQ2, KCNQ3, KCNQ5, KCNT1, KCTD3, KCTD7, KDM3B, KDM5C, KDM6A, KIAA0586, KIAA0753, KIF11, KIF15, KIF1A, KIF2A, KIF4A, KIF5A, KIF5B, KIF5C, KIF7, KIFBP, KISS1R,
KLHL1, KLHL15, KLHL7, KLK8, KLKB1, KLLN, KLRC4, KMT2A, KMT2D, KMT2E, KMT5B, KNG1, KPTN, KRAS, KREMEN2, KRIT1, KRT10, KTN1, L1CAM, L2HGDH, LAGE3, LAMA1, LAMA2, LAMB1, LAMC2,
LAMP5, LAMTOR1, LAMTOR2, LARGE1, LARP7, LARS1, LARS2, LAS1L, LAT, LAT2, LCA5, LCN2, LEP, LEPR, LETM1, LGALS3, LGI1, LGSN, LHX1, LHX4, LIAS, LIG4, LILRB1, LINGO1, LIPT1,
LIPT2, LMAN2L, LMBRD1, LMNA, LMNB2, LNPK, LOC101060233, LOC105371045, LPA, LRAT, LRP2, LSS, LY6E, LYST, MACF1, MAF, MAFB, MAFK, MAGEC3, MAGEL2, MAGI2, MALT1, MAN1B1, MANBA, MAOA,
MAP1B, MAP2K1, MAP3K20, MAPK1, MAPK10, MAPK14, MAPK3, MAPK8IP3, MAPRE2, MAPT, MARCHF1, MARS1, MBD5, MBL2, MBNL1, MBOAT7, MBP, MBTPS2, MC1R, MC2R, MCAT, MCCC1, MCCC2, MCF2L, MCPH1,
MCTP2, MCU, MDH2, MDM2, MDM4, ME1, MECP2, MED1, MED12, MED12L, MED13L, MED17, MED25, MEF2C, MEFV, MEIS2, MEN1, MEPCE, MFF, MFN2, MFSD2A, MFSD8, MGAT1, MGAT2, MGLL,
MGMT, MGP, MIB1, MICA, MICAL1, MIPEP, MKS1, MLC1, MLH1, MLH3, MLX, MLYCD, MMAA, MMACHC, MMADHC, MMP1, MMP12, MMP2, MMP9, MMUT, MOCS1, MOCS2, MOG, MOGS, MOK,
MPDU1, MPDZ, MPEG1, MPI, MPL, MPP4, MRC1, MRPL28, MRPS22, MSH2, MSH3, MSH6, MSX2, MT-ATP6, MT-CO1, MT-CO2, MT3, MTFMT, MTHFD1, MTHFR, MTHFS, MTM1, MTMR10, MTO1, MTOR,
MTR, MTRR, MUL1, MVK, MVP, MYD88, MYH14, MYH3, MYO16, MYO1H, MYO5A, MYO9A, MYOCD, MYORG, MYRF, MYT1L, NAA10, NACC1, NADK2, NAGA, NAGLU, NAGS, NALCN, NAP1L1, NARS2,
NAT2, NAXE, NBEA, NCAPD3, NCAPG2, NCAPH2, NDE1, NDEL1, NDP, NDUFA10, NDUFA12, NDUFA13, NDUFA2, NDUFA9, NDUFAF2, NDUFAF3, NDUFAF5, NDUFAF6, NDUFB11, NDUFB8, NDUFS1, NDUFS2, NDUFS3, NDUFS4, NDUFS7,
NDUFS8, NDUFV1, NDUFV2, NECAP1, NECTIN1, NEDD4, NEDD4L, NEK9, NELFA, NES, NEU1, NEUROD2, NEXMIF, NF1, NFIA, NFIX, NFKB1, NGF, NGFR, NGLY1, NHLRC2, NIN, NIPA1, NIPBL, NKX6-2,
NLGN2, NLGN3, NLGN4X, NMNAT1, NMS, NNT, NODAL, NONO, NOS1, NOS1AP, NOS2, NOS3, NOTCH1, NOTCH3, NOTCH4, NPAS4, NPC1, NPC2, NPFF, NPFFR2, NPHP1, NPL, NPPB, NPRL2, NPRL3,
NPS, NPY, NPY2R, NPY5R, NR0B1, NR1H2, NR1I2, NR4A2, NRAS, NRG1, NRN1, NRN1L, NRP1, NRP2, NRSN1, NRXN1, NSD1, NSD2, NSDHL, NSF, NSMF, NSUN2, NT5E, NTNG1, NTNG2,
NTRK2, NTSR1, NUCB2, NUFIP2, NUP107, NUP133, NUP214, NUP98, NWD1, NXT1, OAT, OCLN, OCRL, OFD1, OGA, OPA1, OPHN1, OPN1MW, OPN1MW2, OPRK1, OPRM1, OPTN, OR10A4, OR2AG1, ORAI1,
OSGEP, OSTM1, OTC, OTUD6B, OTX1, OTX2, OXR1, OXT, OXTR, P2RX2, P2RX3, P2RX4, P2RX7, P4HB, P4HTM, PACS1, PACS2, PAFAH1B1, PAH, PAK1, PAK3, PAM, PANK2, PANX1, PARS2,
PAX2, PAX6, PC, PCCA, PCCB, PCDH15, PCDH19, PCK1, PCLO, PCNT, PCNX2, PCYT1A, PCYT2, PDCD10, PDE10A, PDE6D, PDGFB, PDGFRB, PDHA1, PDHX, PDIA3, PDK3, PDP1, PDX1, PDXP,
PDYN, PEA15, PER1, PERP, PET100, PEX1, PEX10, PEX11B, PEX12, PEX13, PEX14, PEX16, PEX19, PEX2, PEX26, PEX3, PEX5, PEX6, PEX7, PGAP3, PGK1, PGM3, PGR, PHACTR1, PHF21A,
PHF6, PHGDH, PHIP, PHOX2B, PIBF1, PIEZO2, PIGA, PIGB, PIGC, PIGG, PIGH, PIGL, PIGM, PIGN, PIGP, PIGQ, PIGS, PIGT, PIGU, PIGV, PIGW, PIGY, PIK3CA, PIK3CB, PIK3CD,
PIK3CG, PIK3R2, PITX2, PKD1, PKD2L1, PLA2G10, PLA2G1B, PLA2G2A, PLA2G4A, PLA2G6, PLAA, PLAT, PLAU, PLAUR, PLCG1, PLD1, PLD2, PLG, PLK3, PLK4, PLPBP, PLPPR1, PMCH, PMEL, PMM2,
PMPCB, PMS1, PMS2, PNKP, PNOC, PNPLA8, PNPO, PODXL, POGZ, POLA1, POLDIP2, POLE, POLG, POLG2, POLR3A, POMC, POMGNT1, POMGNT2, POMK, POMP, POMT1, POMT2, POU1F1, POU3F4, PPARA,
PPARG, PPM1B, PPOX, PPP1R15B, PPP1R2C, PPP2CA, PPP2R1A, PPP2R5D, PPP3CA, PPRC1, PPT1, PQBP1, PRDM16, PRDM8, PRDX1, PREPL, PRF1, PRICKLE1, PRICKLE2, PRKCA, PRKCB, PRKCD, PRKD1, PRKG2, PRKN,
PRL, PRMT7, PRNP, PROC, PRODH, PROK2, PROKR2, PROP1, PROX1, PRPS1, PRRT2, PRSS1, PRSS23, PRSS57, PRTN3, PSAP, PSAT1, PSEN1, PSEN2, PSMB9, PSMD10, PSMD12, PSPH, PTCH1, PTEN,
PTF1A, PTGER2, PTGES, PTGS1, PTGS2, PTH, PTH2R, PTPN22, PTPN4, PTS, PUF60, PUM1, PUM2, PURA, PVALB, QARS1, QDPR, QRICH1, QTRT1, RAB18, RAB27A, RAB39B, RAB3GAP1, RAB3GAP2, RAC1,
RAD21, RAI1, RALA, RALBP1, RALGAPB, RANBP2, RAP1A, RAP1B, RARRES2, RARS1, RARS2, RASA1, RASGRP1, RBFOX1, RBFOX3, RBM10, RBM8A, RBPJ, RBSN, RD3, RDH12, RECQL4, REG1A, RELA, RELN,
REM1, REN, RERE, REST, RET, RFT1, RGMA, RGS4, RHD, RHEB, RHOBTB2, RINT1, RIT1, RMND1, RNASEH2A, RNASEH2B, RNASEH2C, RNF125, RNF13, RNF19A, RNF213, RNF41, ROBO1, ROBO3, ROGDI,
ROPN1L, RORA, RPE65, RPGRIP1, RPGRIP1L, RPIA, RPL10, RPP14, RPS19, RPS20, RPS27, RPS6, RPS6KA3, RREB1, RRM2B, RSRC2, RTL10, RTN4IP1, RTTN, RUBCN, RXYLT1, RYR2, S100A10, S100A9, S100B,
SAMHD1, SARDH, SARS1, SATB2, SC5D, SCAMP5, SCGB1D4, SCN10A, SCN11A, SCN1A, SCN1B, SCN2A, SCN3A, SCN4B, SCN5A, SCN7A, SCN8A, SCN9A, SCO1, SCO2, SDHA, SDHAF1, SDHB, SDHC, SDHD,
SEC23B, SEC24C, SELENOI, SEMA3A, SEMA4A, SEMA4D, SEMA7A, SEPSECS, SERPINA1, SERPINE1, SERPING1, SERPINI1, SESN3, SETBP1, SETD1A, SETD2, SETD5, SEZ6, SEZ6L, SEZ6L2, SF3B6, SGCE, SGPL1, SGSH, SGSM3,
SGTA, SH2B1, SH2D1A, SH2D3C, SH3GL2, SHANK3, SHBG, SHH, SHROOM4, SIGMAR1, SIK3, SIN3A, SIRT1, SIX3, SKI, SLA2, SLAMF1, SLC12A1, SLC12A2, SLC12A3, SLC12A5, SLC12A6, SLC13A5, SLC14A1, SLC16A1,
SLC16A10, SLC17A5, SLC17A7, SLC18A2, SLC18A3, SLC19A3, SLC1A1, SLC1A2, SLC1A3, SLC1A4, SLC20A2, SLC24A1, SLC25A1, SLC25A12, SLC25A13, SLC25A20, SLC25A22, SLC25A4, SLC25A6, SLC26A5, SLC26A8, SLC27A4, SLC29A1, SLC2A1, SLC2A3,
SLC30A1, SLC30A3, SLC33A1, SLC35A1, SLC35A2, SLC35A3, SLC39A8, SLC3A1, SLC3A2, SLC45A1, SLC46A1, SLC4A5, SLC4A7, SLC50A1, SLC52A2, SLC52A3, SLC5A2, SLC5A6, SLC5A7, SLC6A1, SLC6A12, SLC6A19, SLC6A2, SLC6A3, SLC6A5,
SLC6A8, SLC6A9, SLC7A5, SLC8A1, SLC8A3, SLC9A6, SLC9C2, SLITRK3, SMAD2, SMAD3, SMAD4, SMARCA2, SMARCA4, SMARCB1, SMARCC2, SMARCE1, SMC1A, SMC3, SMS, SMUG1, SNAP25, SNAP29, SNCA, SNIP1, SNRPN,
SNTA1, SNX14, SNX27, SOD1, SOD2, SORL1, SOX10, SOX11, SOX2, SOX3, SOX4, SOX5, SP1, SPAG11A, SPAG11B, SPAST, SPATA7, SPDEF, SPG11, SPG7, SPINK1, SPINK5, SPP1, SPR, SPRY4,
SPTAN1, SRCIN1, SRD5A3, SRF, SRGAP1, SRGAP2, SRGAP3, SRI, SRL, SRPK2, SRPX2, SRR, SSR4, SST, SSTR2, STAG2, STAMBP, STAT4, STIL, STIM1, STK38, STRADA, STS, STT3A, STT3B,
STUB1, STX1B, STX2, STX7, STXBP1, SUB1, SUCLA2, SUCLG1, SUFU, SULT1A3, SULT1A4, SUMF1, SUOX, SURF1, SV2A, SYCE1L, SYN1, SYN2, SYN3, SYNGAP1, SYNJ1, SYP, SYT1, SYT14, SYT2,
SZT2, TAC1, TACO1, TACR1, TACR3, TAF1, TANC2, TANGO2, TARDBP, TAS1R2, TAT, TBC1D20, TBC1D24, TBC1D9, TBCD, TBCE, TBCK, TBK1, TBP, TBR1, TBX1, TBX19, TBX2, TCF3, TCF4,
TCIRG1, TCOF1, TCTN1, TCTN2, TCTN3, TDP1, TDP2, TECPR2, TERT, TESC, TET3, TFAP2A, TFCP2, TGDS, TGFB1, TGFBR2, TGFBR3, TGIF1, TGM2, THAP11, THBS1, THPO, TIMM8A, TIMMDC1, TIMP1,
TIMP4, TK2, TLK2, TLR2, TLR3, TLR4, TLR9, TMED2, TMED5, TMED9, TMEM138, TMEM216, TMEM231, TMEM237, TMEM67, TMEM70, TMTC3, TMX2, TNF, TNFRSF1A, TNFSF13, TNMD, TNNI3, TOE1, TOMM40,
TOP1, TP53, TP53RK, TPI1, TPM3, TPP1, TPPP, TPPP2, TPRKB, TPSG1, TRAF3IP2, TRAPPC11, TRAPPC4, TRAPPC6B, TRDN, TREM2, TREX1, TRH, TRIM27, TRIM3, TRIM8, TRIO, TRIP13, TRMT10A, TRPC3,
TRPC5, TRPC6, TRPM1, TRPM3, TRPM6, TRPS1, TRPV1, TRPV3, TRRAP, TSC1, TSC2, TSEN15, TSEN2, TSEN54, TSFM, TSPEAR, TTK, TTR, TUBA1A, TUBA8, TUBB2A, TUBB2B, TUBB3, TUBB4A, TUBG1,
TUBGCP4, TUBGCP6, TULP1, TWIST1, TWNK, TXN, TXN2, TXNL1, TXNRD1, TYROBP, UBA1, UBA5, UBAC2, UBE2A, UBE2I, UBE3A, UBQLN1, UCHL1, UCN3, UCP2, UFD1, UFM1, UGCG, UGGT1, UGP2,
UGT1A1, UGT1A10, UGT1A3, UGT1A4, UGT1A5, UGT1A6, UGT1A7, UGT1A8, UGT1A9, UGT8, UHRF2, UNC80, UPF3B, UQCC2, UROD, USP1, USP14, USP3, USP45, USP7, USP9X, VAMP1, VAMP2, VARS1, VEGFA,
VLDLR, VPS13A, VPS13B, VPS51, VPS53, VWF, WARS2, WAS, WASF1, WASF2, WDR11, WDR26, WDR37, WDR4, WDR45, WDR62, WDR73, WDR81, WFS1, WNK1, WWOX, XPA, XPC, XPR1, YWHAE,
ZBTB18, ZBTB20, ZC4H2, ZDHHC8, ZDHHC9, ZEB2, ZFHX3, ZFTA, ZFYVE26, ZFYVE9, ZGLP1, ZIC2, ZMIZ1, ZMYND11, ZNF142, ZNF197, ZNF292, ZNF423, ZNF592, ZNF804A, ZNHIT3, ZSWIM6
